# ZNF285 (zinc finger protein 285)

Organism: Homo sapiens
Source: ChEA3 tissue library, innate immunity
Content: genes co-expressed with the factor in samples of this tissue

Co-expressed genes (300):
KB-1980E6.2, RP11-503N18.5, RP11-354K4.1, SHOX, CCNI2, FGF8, SLC13A5, SPATA17, SHH, RPS3AP46, SLX4IP, ANKS1B, SCYL3, SHISA2, ANK3, MIX23, WDR43, PLAG1, ARHGEF26, NHSL1, SIX3, RP11-324H7.1, SLC60A2P1, RBM22P2, PRRT2,
SLC24A2, AC004386.4, DPP6, NAALADL2, AC006509.7, ZNF688, EEF1A1P31, COMP, MARCKSL1P2, NEUROD1, PLD5, EYA1, CTD-2062F14.2, PDZD8, AC008565.1, UBXN6, ARID5B, KAT7, RNF152, RP5-928E24.4, ERBB3, DCD, NMD3, SLC3A1, ZBTB25,
SKINT1L, CPEB1, MSANTD2P1, FANCD2, RP11-38O23.4, HEPACAM, OSBPL6, CDH19, SLC4A1, ZNF462, MAB21L3, ZNF546, CNDP1, SRGAP1, RP11-229P13.2, CLDN11, RP11-290O12.1, MGA, PIGR, EXPH5, RIT1, COL8A1, GSDMB, RNF215, RP11-628J14.1,
INPP5F, RP11-404E12.1, RP11-24B13.2, RP11-350O14.18, DIP2C-AS1, GOLGA6L2, CEP41, Z97634.3, CCBE1, CIBAR1P2, AFG2A, TBC1D8B, FSCB, CRPPA, AC109486.1, PKP2, OR14A2, FBXL17, RP11-93O17.2, GEMIN6, MTCO2P32, GJD2, MTND1P23, RP11-472F21.1, ANKRD20A10P,
ZC3H8, OR4R2P, ASB3, H2BC26, FAM107A, KRTAP19-2, SLC35A3, RIC8B, PUDPP3, RP11-361M10.4, ZNF397, MIA2, CHST6, RAD54L2, PCSK5, RP1-137F1.3, LIX1, ATP4B, RP11-51E20.1, RP11-358L22.2, RP11-325O24.5, ZNF280B, GRAMD4P3, AC092646.2, KRTAP10-11,
RP11-64C12.7, RIMS2, MTND6P8, FRK, SLC2A2, AC010091.1, OR9Q1, UBE2D4, RPL13AP, GDPGP1, EIF4BP1, SPP2, PCDHA5, RP1-172I22.1, ZNF835, RP11-428P16.3, MTATP6P3, FSHB, CNOT7, AC110754.3, SLC30A7, RP11-212J19.1, RP11-483E23.9, RP5-1087E8.2, TRIML2,
MAGEB6, CDHR3, KLHL30, RPSAP48, RP11-278L15.4, RP11-629F19.1, OR4L1, HNRNPA1P54, RP1-321E8.5, NANOGNBP2, BMPR1B, PPM1K, FGF12, GUSBP3, OR5M6P, RPL14P5, GNAI3, GSTO2, ZBTB8B, TAAR2, RP11-129I12.3, ETFBKMT, OR8I1P, CYP2C9, PRKAR2A,
GABRA6, GPR148, OR1X1P, SLC26A4, LL22NC03-123E1.5, CDIN1, RP1-253B10.1, RP11-65B23.3, RPS6P23, SNRPCP18, TAAR5, ACCSL, OR4C48P, MRPL57P1, RP11-231E6.3, OR4C10P, OR51A7, HERC4, LETM1, TMEM212, DCDC2C, CATSPERD, TOMM20P3, RP11-115A15.4, USP17L22,
PGBD4, RPS6KA5, PGM5P2, KRTAP9-4, CHST12, GANC, NANOGNBP1, LIPH, KCNB1, REXO1L1P, RP11-156J23.1, SPINK9, APOL5, HMGB3P19, OR5I1, OR4C14P, PCDHB1, OR13H1, TRIM59, RP11-788M5.3, TCEAL4P1, OR2T4, OR8J1, EFL1P2, RP11-529A4.16,
LRIT1, RP11-521A24.1, KRT39, CST11, WBP2P1, RNF19BPX, AC002486.2, RP11-436P7.2, PKP4P1, SLC22A6, RP11-497J7.4, SDR42E1P4, AC009060.1, COG8, CRB3P1, KRTAP5-6, ATAD3C, PTGR3, SAG, MRPS35P2, BTBD9, TRAV11, RP11-109M19.4, IGHVIII-2-1, CICP23,
TMTC3, MARVELD2, CCDC170, SULT1B1, RP11-638L3.2, RPS7P2, PRAMEF15, MS4A2, OR4A17P, OR1F12P, GAGE12E, RP11-529A4.10, MARVELD3, RP11-498E11.2, KRTAP12-2, GSTA12P, ZDHHC15, HERC2P5, LL0XNC01-220B11.1, OR11J2P, RFKP1, SDR42E1P2, RP11-511I11.2, RP11-215I16.1, TTLL5,
AC099799.1, NR1H5P, CYP3A5, ZNF70, OOSP1P2, RP5-994D16.11, HERC2P8, RPL39P31, RP11-478B11.2, PLA2R1, PTPN14, ZNF268, GPLD1, PRSS44P, OR10T2, DIS3L2P1, POTEC, CT83, GABBR2, CRYGA, RNF10P1, TRIM60P16, CHCHD2P5, CFC1B, HNRNPL
